Seckel syndrome 7
Rattus norvegicus, Rat Genome Database disease ontology annotations

A Seckel syndrome that has material basis in compound heterozygous mutation in the NIN gene on chromosome 14q22.

Identifier: DOID:0070011
Synonyms: NIN-RELATED CONDITION; SCKL7
Parent terms: is a Seckel syndrome
Evidence codes: ISO sequence orthology

Genes annotated directly (1):
- Nin (ninein): ISO from OMIM; ISO from ClinVar PMID:17576681
